Organism: Rattus norvegicus
Source: Rat Genome Database, Mammalian Phenotype annotations

Genes whose perturbation gives this phenotype (1):
- Cyp2c11 (cytochrome P450, subfamily 2, polypeptide 11): PMID:29444903

Phenotype: delayed fertility
ability to produce live offspring occurring at a later than expected age
Identifier: MP:0002683
Parent terms: is a abnormal sexual maturation; is a abnormal fertility/fecundity
